Gene list: suntan
Species: Homo sapiens
Database: Harmonizome dataset GAD Gene-Disease Associations
Description: An induced skin pigment ( MELANIN) darkening after exposure to SUNLIGHT or ULTRAVIOLET RAYS. The degree of tanning depends on the intensity and duration of UV exposure, and genetic factors. (Experimental Factor Ontology, EFO_0004279)
Set type: disease
Association: gene-disease associations curated from genetic association studies
Measurement: genetic association by data aggregation from genome-wide association and other genetic association studies

Genes (7):
DBNDD1, GRM5, MC1R, PPARGC1B, PRDM15, SLC45A2, TYR
